WRAP73 (Homo sapiens): relations recorded in MSigDB transcription factor motif sets

WRAP73 has its expression controlled by ELK1; ETS1.